# negative regulation of blood-brain barrier permeability

Organism: Homo sapiens
Source: Gene Ontology annotations
Aspect: biological process
Evidence codes: IEA electronic annotation; IMP mutant phenotype

Any process that decreases blood-brain barrier permeability, the quality of the blood-brain barrier that allows for a controlled passage of substances (e.g. macromolecules, small molecules, ions) into and out of the brain.

Genes annotated directly (3):
- ABCC8 (ATP binding cassette subfamily C member 8): involved in, IEA
- SH3GL2 (SH3 domain containing GRB2 like 2, endophilin A1): involved in, IMP (occurs in brain microvascular endothelial cell) PMID:24854121
- VEGFA (vascular endothelial growth factor A): involved in, IMP (occurs in microvascular endothelial cell) PMID:19148554

Identifier: GO:1905604
Synonyms: down-regulation of BBB permeability; down-regulation of blood-brain barrier permeability; down-regulation of blood/brain barrier permeability; downregulation of BBB permeability; downregulation of blood-brain barrier permeability; downregulation of blood/brain barrier permeability
Parent terms: is a negative regulation of vascular permeability; is a regulation of blood-brain barrier permeability
